spongiotrophoblast layer development
Homo sapiens, miEAA, miRPathDB GO Biological process mature

microRNAs (2):
- hsa-miR-125b-5p
- hsa-miR-126-3p
